Organism: Canis lupus familiaris
Source: Gene Ontology annotations
Aspect: molecular function
Evidence codes: IBA biological aspect of ancestor; IEA electronic annotation

Genes annotated directly (3):
- A0A8I3MU01: enables, IEA; IBA
- ACYP1: enables, IEA; IBA
- ACYP2: enables, IEA

GO term: acylphosphatase activity
Catalysis of the reaction: an acyl phosphate + H2O = a carboxylate + phosphate.
Identifier: GO:0003998
Parent terms: is a pyrophosphatase activity
